# AT5G47390 binding targets (part 1 of 2)

Organism: Arabidopsis thaliana
Source: Plant Cistrome DAP-seq (O'Malley et al. 2016)
Assay: DAP-seq on native, methylated leaf genomic DNA
Peaks: 17465
Target rule: peak summit from 1,000 bp upstream to 200 bp downstream of the gene start

Genes with a peak near their start (5503):
BMY3, AT1G61160, AT3G15358, AT4G03580, AT5G61290, AT5G26620, AT1G03743, AT4G19820, AT3G06545, AT2G40500, AT5G46780, ROF1, IBR10, AT5G38080, AT3G59340, AT4G18070, AT3G09585, AT3G48020, AT2G22790, AT2G17033, AT3G26510, AT1G05310, AT4G22580, AT2G42485, sks17,
NRPB7, AT4G31355, HDR, AT3G60520, AT5G28470, RGP1, AT2G38250, AT1G63210, LYK3, CM3, AT1G75190, AT3G28200, AT5G23910, BLH6, AT1G02550, AT1G11660, AT3G13800, TBL8, AT5G53840, AT1G21500, AT2G04190, AT4G32970, AT5G06165, AT4G17430, OEP37,
CYCB3;1, TSD2, AT2G32179, AT1G42980, MAP65-4, AT2G36470, AT1G72010, AT3G19800, AT1G49260, AT1G04500, AT3G49160, AT5G41100, APC11, AT-HSFA5, AT1G18780, CIPK26, ESL1, SPDS3, THO1, PHB1, STY1, SHH2, ACS6, AT1G19390, AT5G20030,
RPL27, EMB2654, AT1G44990, GATA9, AT2G07290, AT5G12043, AT-HF, AT3G56580, AT5G09876, AT2G35155, AT5G15280, AT2G09838, GDPD3, RING1B, AT5G07160, AT4G18920, GEX2, NGA2, PDE340, ADS1, AHL19, AT1G36732, AT3G48120, PCR2, STY8,
EDS1, AT1G77480, AT1G30845, AT5G02700, APC6, PIRL3, AT4G00238, EDL2, AT3G45110, AT4G08310, AT1G30730, AT5G22440, SCRL9, AT3G43250, PPR2, RAD23C, APG8A, VOZ2, AT2G25410, DES1, AT3G16712, AT3G10910, AT4G14490, AT4G14305, DOT3,
AT4G11770, AT5G02160, DGR2, AT5G03560, AT3G51020, AT5G65030, emb1273, AT1G19396, AT2G42640, AT4G21640, AT3G23180, SCRL7, AT4G10870, MLP43, AT2G42150, AT4G02930, AT1G22680, AT1G05291, UBL5, AT2G23360, PRA1.A3, UGE3, AT3G58000, AT3G59670, PTAC9,
NDB1, AGL15, AT3G51660, AT4G22510, AT1G49930, LCR43, AT4G36515, AT1G26762, SLAH4, NRAMP1, TET5, FOLB3, AT5G37980, MIR418, AT3G09020, ETFBETA, AT1G09900, AT2G28570, PHB3, OZF2, AT3G61390, AT1G64320, AT1G09157, AT5G38440, AT1G67700,
CIPK8, XYL1, AT1G50000, AT3G55573, GPX1, AT3G15200, AT1G64650, AT5G15140, AT4G04340, AT5G55132, TRFL7, GAPA, PTR2, ASN1, ORP3C, AT5G06700, AT2G31005, AT5G25425, AT3G46086, AT4G33710, AT5G45660, AT4G24090, AT2G30620, AT2G22420, AT4G36840,
AT3G52510, AT2G01330, AT3G49640, MAKR2, AT2G37960, RLK, IMPA-8, AT1G80140, RLK902, AT5G06800, SAB, CRC, AT4G17180, AT3G53970, CSLB04, AT2G28426, AT1G71020, TBL5, SIG4, AT3G27870, CW14, AT4G08410, CDPK19, GSTU14, AT3G24460,
AT2G42720, CAO, AT4G31050, AT3G60850, SSR16, G18E, AT2G28671, HTA8, AT2G11200, AT2G24530, UGT74D1, AT4G29390, AT5G07870, AT2G40995, GRF10, AT5G65360, Fes1C, AT1G68810, ROC3, AT1G45230, AT3G04854, AT3G05620, AT3G20280, SGT1A, AT2G24755,
COPT3, GH9B13, AT3G57570, AT5G57970, AT1G20735, CYP96A10, AT3G53330, AT2G36560, AT2G43610, PAT2, SERK4, AT1G24220, AT1G11640, LCR61, MYB64, AT5G43535, HPT1, LARP1a, AT3G59590, AT5G05510, DIP2, AT1G78310, PSRP2, APE2, AT1G29220,
ATMDAR2, PIN7, AT5G60142, AT5G58520, AT1G76580, BZIP53, AT4G10950, AT1G15015, AT1G35710, SAP7, AT2G15695, AT5G58375, AT1G05990, AT2G32788, TUB8, LBD28, AT1G74250, AT3G26020, NFD2, AT1G52700, GLB3, BCA4, AT1G58110, AT1G27930, GATA29,
AT3G15530, AT3G28590, EMB1030, AT4G01210, AT4G17470, ALATS, AT1G26410, TPS21, RAC10, AT4G24600, AT1G67900, ABCB7, AT5G53230, UMAMIT33, AT1G20030, AT3G09162, RLP38, AT5G25940, AT3G24610, AT4G28703, LBD5, AT1G04380, AT5G42620, AT1G56300, nPAP,
AT3G61100, AT4G10895, AT3G16310, AT4G35940, AT3G59040, AT1G10980, AT3G50123, AT5G53635, AT5G34882, AT5G56200, AT5G37590, MCC1, AT5G23950, AT5G11980, CCR4, MRD1, AT3G16432, AT1G58122, SBP1, AT1G70860, GCH, AT1G09890, AT2G10921, AT2G05400, RIC2,
AT5G63940, AT4G20820, WRKY70, OSM34, IAGLU, AT1G67820, AT1G26520, RPP13, IDD2, AT3G53040, ATPMEPCRB, AT5G56369, AT1G69828, AT3G30840, AT1G77040, ANAC026, AT1G79130, AT5G58090, CPK31, AT2G35410, BRL1, AT1G70190, AT2G45810, AT3G24230, ATL2,
AT1G31490, AT5G47660, AT3G58700, AT3G20680, AT5G14110, AT3G23760, AT4G32375, GH9B11, AT5G53900, AT4G19760, AT5G24370, MC7, AT5G55856, TIM17-1, ORTHL, AT3G52570, AT4G37700, AT5G50130, PGSIP3, AT5G41460, AT3G52105, CYP71B20, AT5G57565, PBC1, MMD1,
AT4G19940, MPK18, AT3G59068, DRT112, AT5G40250, AT1G67910, AT4G20006, AT1G26940, AT2G31220, UPF3, MGT6, AT1G09130, AT2G06095, MIR172b, AT5G49440, AT4G14720, AT3G51930, AT4G37220, AT3G12510, AT3G26100, DEG15, AT2G03770, AT3G06125, AT1G10740, AT1G61920,
AT4G21110, AT4G30020, BT4, AT5G52890, AT1G22690, AT5G63260, AT5G18940, APO1, CB5-E, HSFA2, ACX4, AT4G27380, NUDT21, AT1G61930, AT1G22510, AT1G66890, CYP718, AT1G13460, AT4G14820, AT3G58300, RALFL12, GUT15, AT3G15570, RP1, AT4G36000,
RHS8, AT5G55830, AT5G40490, AT5G66370, AGL14, SMC6A, AT5G55790, AT1G50890, AT4G36470, MKK9, AT5G41109, AT4G16024, AT3G52950, RABA5E, AT4G25660, AT4G38940, AT5G43540, NUDT20, RS27A, PEX11B, Hop1, PORB, CAD3, AT1G52155, OEP16-3,
GDPD2, AT2G25330, NTL8, AT5G42440, AT2G36980, AT2G14110, MIR157b, AT4G11440, AT4G13970, AT5G35430, AT5G37380, AT1G28180, MIOX2, ML5, AT4G09070, AT1G74830, AT4G11355, PAP85, AT1G01890, RBCS3B, FBA7, TLP8, AT1G16840, AT1G64290, AT5G09490,
AT1G50380, AT4G21650, VSR1, AT2G15440, ARFB1B, AT1G74840, AT3G62950, EXPA23, AT1G78010, SIP3, AT5G10110, AT2G33830, AT1G48598, AT5G44830, AT3G52580, AT2G01300, ELF6, AT2G43261, SCO1, ACT9, AT1G07590, AT4G08691, LBD7, CSY1, AT1G19160,
AT1G47830, SAPX, FBA5, AT5G25625, ACX5, PUX5, AT4G39745, AT2G22580, AT2G31425, PFK6, AT3G10860, COR27, ERDL6, XTH2, GolS6, AT3G57200, DAD2, AT5G63000, AT3G51400, HVT1, AT5G41850, AT3G06750, PUM24, AT1G49680, AT1G29100,
AT1G32172, AT3G52350, SDR5, AT5G04860, CYP705A24, AT2G42470, CYP71B2, AT3G20655, AT2G41450, AT1G72645, AT1G62410, AT1G01880, AT5G52150, AT4G02733, AT3G57960, AT3G57360, PCME, MSL3, AT1G55960, AT5G59105, AT1G75360, ABCI17, AT3G22150, LHCB5, RHA2B,
HTB9, AT5G10710, HIR2, LOG4, PIP2A, DREB2A, SCRL12, MPK17, AT4G14103, GRF1, AT2G45460, AT3G19520, AT2G35795, AT4G36860, PKS2, AT1G79390, AT1G18485, AT5G19120, AT5G41320, AT5G05210, AT2G43850, AT5G52020, AT4G01595, AT4G29735, AT5G52010,
NUDT2, LHCA2, AT2G31990, PBB1, AT2G46192, AT1G72640, AT5G54520, HR4, AT5G56120, AT5G15500, AT5G51910, AT3G17626, AT1G60000, AT3G19660, AT1G02540, AT4G23360, CEG, PPCK2, AT2G41050, AT5G17960, AT4G16580, AT3G58340, AT4G31620, AT1G67865, UMAMIT13,
NRP2, AT3G02640, AT4G31510, PUM6, AT2G33630, MED19A, AT5G57170, NAC093, AT2G39410, AT5G33300, AT4G38200, AT3G51325, AT1G30660, AT3G06970, QSOX2, AT3G59620, AT3G43623, LSM8, AT5G37473, BNQ3, YSL5, ACD11, bZIP3, AT1G47389, AT3G01202,
AT1G10000, MTHFR1, CRK28, AT5G43000, ATK1, AT5G27390, AT1G29250, AT2G33430, AT5G51730, AT5G66430, CSLE1, AT4G34360, STS, AT4G14990, RABA2D, CID10, AT3G56590, LQY1, ACA7, AT4G27740, WNK7, AT3G01313, AT3G47160, ABCG32, AT5G35690,
AT5G03020, KING1, AT1G47980, AT2G04690, AT1G66310, AT2G21110, COBL7, AT1G17147, MBF1C, PRA1.G2, ABF4, AT5G12950, XXT4, SCPL51, AT5G08075, EXO84B, AT2G22760, AFB4, AT4G38870, AT1G53541, AT1G15610, AT5G56325, AT1G35510, FKBP13, AT3G24612,
AT5G41630, AT2G40570, AT5G24940, AT1G35617, PAB1, 3BETAHSD/D1, AT4G22850, STP9, AT1G09260, AT1G64580, PSAF, AT4G12100, AT3G13130, AT3G49460, DiT2.2, AT1G51120, HMG1, AT3G08943, GLR3.4, AT2G24550, AT5G58340, AT5G01210, AT2G14045, AT3G62097, AT4G24050,
AT1G26220, PK1, PAC1, AMY3, AT5G24830, SHT, NUA, AT5G35100, AT5G61830, WRKY31, AT4G14225, PTAC3, AT1G32225, PP2C74, AT5G49960, AT5G50460, PMT6, RTFL21, SERK5, AT3G21330, AT5G59055, TRI, AT3G49450, AT5G38940, SYP112,
GRP2, P5CS1, AT5G56480, SPP1, AT3G25410, AT4G02180, SLD1, CYP72A7, AT1G64561, AT1G22480, AT5G51590, SPH8, AT2G24830, LACS1, AT2G27090, ATZW10, AT2G04280, AT4G18490, AT1G04555, AT1G10490, RR3, CYP71B3, LHCB6, LCR17, AGL30,
MIR833a, AT1G19373, AT4G20920, AT2G25640, AT3G56270, PSAH2, AT5G58787, AT5G41550, CPK14, AT4G01600, AT3G58860, AT3G21465, MRL7-L, ACO1, GSR2, AT1G19980, ORP3B, NHX5, AT4G37250, FAB1B, MYB30, HMGB2, AT3G14430, AT1G75960, AT4G25180,
AT4G22820, NOV, AT2G26500, AT4G30040, AT5G46560, AT1G68845, GolS5, AT1G75710, AT1G80780, AT5G66520, RBL1, MRU1, AT4G29200, AT5G49680, AT1G49920, ADR1, TT5, ELF3, AT4G31136, AT5G35120, AT1G77330, AT1G65541, AT1G29310, RPT2, APK4,
AT1G72570, AT3G62422, AT3G57970, AT3G23850, AT3G58950, AT2G31420, NAC069, AT1G70780, AT1G09500, MIR417, AT5G55660, RAB7A, BCA6, TCH4, AT3G11800, PUP2, GR-RBP2, AT5G06930, PSAE-1, AT4G10150, ASP3, AOR, BGAL9, INV-E, AT5G14011,
ERD14, AT1G11370, RLK4, BBX18, AT4G39672, GGH2, AT2G22821, AT5G35930, OHP2, AT5G35698, AT2G36110, MEE14, JAL22, AT2G37990, AT4G14530, AT1G64600, AT1G66320, AT4G13790, AT5G20810, AT5G57887, HPR, IAA30, ABCF1, AT2G27700, AT1G09750,
SCRL15, AT3G05900, AT3G24080, SOS4, NAC012, NPGR2, IQD28, EMB3111, MYB110, AT4G33840, NAC048, CYP724A1, AT2G24860, NTRC, AT3G29152, RPL12-A, AT1G30720, TRM3, GCS1, AT1G15002, At1g78690p, AT3G04020, AT4G09649, AT2G16225, AT5G23110,
AT1G26680, AT3G48220, AT5G17250, VEL1, PP2-A1, NAC004, U6-29, ATHM3, TRZ4, AT4G19190, AT2G44380, AT2G25964, RTFL10, AT5G24205, AT3G10880, AT2G36350, AT1G52990, SYP122, AT3G24450, AT5G18500, AT1G53285, VLN4, MYB14, PUM16, AT2G24681,
AT1G43667, AT5G53500, GDH1, AT3G44610, AT2G25890, MHX, PAH2, UVR8, AT1G31240, WOX8, CYTC6A, AT5G18490, AT1G14225, BGLU25, AKINBETA1, CPK4, AT1G21920, AT3G59440, AT1G19170, RALFL29, AT2G18670, AT3G50170, AT4G35130, AT1G28327, AT1G11070,
MYB93, AT1G54850, AT1G22550, AT1G80960, AT1G68400, PRE1, AT4G20220, AT1G37020, HAC1, AT1G73710, AT4G38070, AT5G05200, AT3G47490, AT3G21400, AT4G27700, AT3G06868, AT3G25910, EMB3137, OPS, AT1G04684, AT1G11920, AT2G37370, PLDALPHA1, AT1G20360, TMK1,
SULA, AT1G44191, AT1G24230, TPX1, AT1G41920, ABCC1, AGP31, AT4G17486, AT4G23120, AT3G22540, CRK2, AT4G05523, G6PD1, AT2G41060, AT2G37478, AT2G29290, AT4G15830, AT5G44860, AT1G33080, AGD5, AT4G16442, AT3G22436, AT1G14260, AT4G36980, PHIP1,
AT5G25400, LNG2, AT4G39300, AT1G56690, CBP60G, AT2G04360, ARR15, AT5G53440, AT5G15810, AT1G28007, AT5G66053, AT1G37162, MYB21, BRL3, AT3G60790, MPK19, AT1G66810, AT2G22880, AT3G02790, AT5G62570, GPX3, AT3G09590, AT1G26800, CYCT1;3, AT3G19880,
AT1G66790, RSH3, AT4G32765, AT1G37007, AT4G11810, AT5G08520, AT5G51180, TCP17, AT1G69090, RPL24, GATA11, NF-YB10, AT4G30470, AT1G13340, GSL1, AT3G50290, AT4G18440, AT1G21738, AT1G23670, AT2G39210, AT3G09990, AT4G27450, AT2G29800, AT4G13100, EPS1,
CHR17, AT1G63600, AT1G01250, AT4G00980, ADNT1, AT5G24890, AT1G52780, AT3G47850, PKS1, MEE27, TTL1, AT4G31080, AT3G19400, ArRABA1h, AT4G05170, BCAT-1, SBE2.2, AT4G14520, AT3G52860, AT3G20650, AT4G17850, AT5G56430, AT2G26030, AT5G14495, AT5G04170,
AT5G10540, AT3G59020, AT3G59660, HB53, PUM17, PSD, WRKY42, AT4G30000, scpl30, AT3G42770, ARGAH1, NAP12, GRXS13, SULTR4;2, SRO1, SNX1, ABCE3, AT5G02650, AT1G78860, AT3G08947, AT5G25790, AT3G29410, HK2, ATA20, AT5G49470,
RBK2, EFS, AT1G14686, CIA2, CIPK9, AGP16, AT3G20555, TPS10, NPQ1, AT5G30520, AT4G18500, GAUT9, AT3G28450, AT1G35890, AT1G72070, PLIM2a, AT2G01870, AT2G40815, AT2G26695, AT3G44700, AT5G16650, AT1G49110, CSLB02, AT5G45430, AT2G42480,
AT3G26750, AT3G29720, GDU5, HCC2, GATA3, AT5G53720, AT1G11380, AT4G19500, PYK10, AT4G33930, GlcNAc1pUT1, AT3G27835, AT4G34780, AT1G12810, AT1G06070, SVR1, AT3G31068, PDF1.4, PIRL9, AT4G33700, AT5G59410, AT1G69000, AT1G11915, AT4G14930, AT2G16620,
TBL14, AT3G11920, AT4G39675, AT2G35390, STY17, AT5G16420, AT2G03430, AT1G24440, AT5G22990, AT5G12880, AT4G18060, AT1G50190, AT5G56800, AT5G54880, BGLU28, AT3G23270, AT3G44160, BEH1, AT2G23118, AT1G56230, AT4G02210, AT1G61760, AT1G27420, AT1G75650, LOG1,
BRG3, ROPGAP3, BBD1, BGLU19, AT3G13760, AT2G39000, AT5G03310, AT5G26270, AT1G29965, PCR1, AT5G15320, AT1G77145, AT4G14780, AT1G65690, ETR1, AT1G51090, AT3G51075, AT1G54217, AT3G44235, AT3G49320, AT3G03430, NFS1, ACA3, UKL3, AT3G26000,
AT2G25565, AT5G03100, AT1G20790, RAB8, CML41, AT2G43500, AT3G62930, AT5G38850, SNG1, AT1G75490, AT4G04601, HSPRO2, AT4G23590, AT1G63770, AT3G46400, AGP30, ATCAD4, AT1G78460, SmD3, AT5G14710, AT4G35987, AT3G42570, SEOR1, ATPD, AT5G35740,
FH4, AT1G80831, MAP1D, AT2G42100, AT1G13000, AT2G38690, HTA2, AT5G66535, PHS1, CNX2, AT5G44020, AT3G17920, GPAT1, AT1G80630, AT5G60680, AT5G45990, MIR390a, AT4G20210, AT2G48000, SAC52, XTH31, HOL2, AT3G12830, ECIP1, CYN,
AT5G55530, MCM5, GSTU1, AT1G20300, AT2G41120, AT3G19790, ABS2, AT3G04650, LHCB4.1, AT5G44440, AT3G29040, AT5G55750, DEK1, RBCS1A, MYB23, AT5G45630, AT5G53220, SULTR2;1, SOUL-1, AT2G31790, AT5G14920, AT4G10910, AT5G11220, ESK1, PPD6,
AT3G57160, AT1G30795, AT5G54067, RBP45B, THA2, AT1G33475, AT4G15970, AT3G17370, UPB1, AT4G36925, F8H, RLP31, AT1G10140, FER, AT4G12820, AT3G04560, AT2G33255, ELO3, YY1, CYP707A1, ABCI21, AT3G22970, AT2G04440, AFR, AGL34,
EMB2743, AT1G49460, AT3G04000, AT2G02520, AT5G39645, PGL1, AT1G59880, AT1G17820, PLP1, AT4G15545, AT2G02410, AT4G19070, ARR3, AT2G42180, ALDH2B4, EMB1674, AT5G19130, AT4G12810, AT4G01040, PI4K GAMMA 4, AT3G48390, SYP131, AT5G38820, PUP18, bHLH38,
AT1G03687, AT5G42320, AT5G38600, AT1G69790, CBF1, AT4G05631, AT1G48090, AT4G21192, AT1G30130, AT1G24320, AT1G25300, AT5G49320, XRN4, HAM3, emb1796, AT4G33945, AT5G10950, AT1G06360, AIG1, AT3G22230, DAG1, AT2G13363, AT3G20365, AT3G44620, SYP23,
AT5G27800, ATG18G, AT4G29520, AT2G26610, AT5G44840, AT3G05975, AIRP1, PP2-A11, LGT5, AT1G12451, DOF4.3, GUT2, AT4G26920, AT3G30845, TOPII, AT2G27770, AT3G07620, AT2G28990, AT2G29263, AT1G31380, REP, AT3G53342, AT4G25170, AT4G36268, AT5G22520,
AT5G59700, TPK4, AT4G31398, STP2, AT5G44520, BBX28, AT1G05540, AAE11, AT2G31141, AT3G17780, AT2G25450, AT5G27830, SUVH7, BRCC36A, AT2G32520, AT5G38344, PEX11D, AT2G14880, AT1G55207, BPM4, RPS19, MEI1, AT4G25210, AT1G61060, AT2G16015,
AT2G25780, PRH75, AT3G19230, WRKY62, AT4G31330, AT5G59385, AAPT1, AT2G16380, AT2G23093, AT5G57650, TCP8, AT5G52080, AT3G51230, AT5G61590, AT5G66330, AT5G23850, AT3G57750, AT1G04040, PIF4, EFE, AT1G63640, AT5G24650, AT3G04010, AT3G09032, AT2G44870,
AT5G53150, AT3G27210, CYP81D11, AT3G04590, AT1G77700, AT5G48790, AT4G30050, UGT75B2, AT5G17730, AT5G43410, AT3G59490, maMYB, APO2, MPK7, NRP1, AT4G06490, AT1G33780, AT3G18960, AT3G13061, AT1G56220, AT5G48340, AT4G28915, AT1G27000, PIFI, SP1L5,
MSRA5, AT5G16410, AT2G30180, AT1G71980, ROT4, CPSUFE, AT3G13403, AT4G03590, MYB119, AT3G19540, AT1G29070, AT5G58660, AT3G05950, AT2G21185, AT5G58720, AT3G19515, GulLO3, AT2G31150, AT1G02575, AT4G33110, AT1G19394, AT3G14960, AT1G28040, AARE, AT1G13680,
AT4G08345, AT3G10912, AT5G64270, MYB116, LpxC3, AT5G52980, AT4G38690, ATB' ALPHA, AT3G48200, AT4G26540, AT5G03590, TPR12, AT4G32330, AT2G34620, LCR23, AT5G20950, AT3G47920, AT2G16019, AT1G34200, AT3G61500, BBX32, EDA12, PUB18, AT1G52100, PSBO1,
SC3, AT3G23970, AT4G05060, AT2G10975, AT1G55805, AT2G05510, AGL42, AT3G59300, VPS2.2, MTM1, MOT1, ACO3, AT1G19960, ATSAC1, AT3G56260, AT5G27440, AT2G40560, AT3G13229, EXPA21, ROC7, AT3G43120, AT1G29120, AT3G17570, AT5G14510, LigB,
AT5G04010, AT1G47740, AT2G40316, AT1G63610, AT3G46240, AT1G26773, AVA-P2, AT5G10700, AT3G24518, OPT9, AT3G09000, AT5G44005, AT3G12040, DUR, AT1G43690, ATHB13, PGIP1, AT5G37960, EMB3108, AT5G11880, ASG3, AT5G52700, AT5G22970, AT5G58784, AT4G17810,
NAC082, AT1G09730, AT5G53830, INT4, AT5G18630, Mfl1, AT2G24240, AT2G47120, AT4G38650, MLH1, bHLH104, AT3G12460, AT4G37180, AT4G01140, AT2G28590, ASL1, MYB22, PEN2, UGE1, AT3G43980, PYR4, AT5G65620, AT5G63065, PP2-A2, AT1G53180,
AT1G54410, AT3G06240, RHA3A, AT2G09388, GASA2, AT1G73210, AT2G32470, REF4, CLO4, AT1G26796, AT1G66235, LOS1, APG10, AT1G28090, AT5G57670, LON3, AT1G75180, AT5G54030, emb2394, AT4G14270, CHR11, AT5G24070, BSK5, AT1G58120, AT2G01250,
AT1G15640, AT3G62570, AT3G51120, MT1C, AT5G61445, AT2G38510, VAMP727, AT5G10190, AT3G47370, AT2G23067, AT5G53340, AT3G46370, AT5G65660, SCL13, AT1G60750, AT4G02400, UMAMIT19, AT5G14540, Fes1B, AT1G11925, AT3G12775, LRS1, HDG4, KNAT1, STP4,
AT3G20015, AT5G26800, OSH1, LUP5, AT5G52940, AT1G70770, AT5G56690, AT4G28290, AT4G30400, AT2G41250, HSFA1E, FTRA2, ARF17, AT4G19180, AT3G01230, AT3G43180, ARA1, AT2G17410, AT1G70680, AT2G17300, AT5G26630, CYP709B3, YUC2, PRP40B, AT5G20180,
RWA2, AT5G08220, AT1G10770, AT4G38932, AT5G54940, AT2G34580, AT5G50340, CRU3, AT4G13600, AT3G43410, PRX52, EMB3114, AT2G31820, ALY3, POP4, MIOX4, ZAR1, CHX17, AT4G31360, AT1G23149, AT4G11750, AK-LYS1, BCB, RK3, AT4G15050,
AT3G03500, AT2G37820, AT2G36410, TRM18, FRO4, AT5G24352, AT5G54860, AT3G22430, SBT1.3, AT1G63790, AT2G28720, PI, AT3G48410, AT1G66110, AT1G48490, AT1G51400, BSM, PSAL, AT1G30830, AT1G05577, AT4G10790, AIRP2, LTL1, GRF2, CAMBP25,
RbcX1, AT1G53760, MIR169a, GLK2, AT3G59730, AT1G14890, KCS9, GOS11, ATPC1, AT3G13480, CCR1, AT5G20860, AT4G32370, AT1G52860, AT4G13170, AT1G34070, AT5G50270, AT5G12960, TPR8, ICL, AT2G33793, AT4G30640, AT5G11480, AT5G04045, OXS3,
KUF1, AT5G25630, emb1211, AT3G19900, AT5G64395, AT1G47410, AT5G16920, AT2G47330, KIN10, XERO1, AT5G28052, AT1G07860, AT4G15980, AT5G14080, AT3G50860, AT4G18940, AT2G20720, AT5G63190, WAKL5, ABCG42, ADF2, BGLU45, AT4G22214, AT1G75510, AT5G16140,
AT4G11655, UNE18, AT2G30700, AT4G16410, AT5G52880, SKIP2, HB32, AT4G23000, AT1G08590, AT3G28980, AT4G10620, MET1, AT5G49640, AT1G07040, NATA1, NF-YC9, AT2G33190, AT5G37560, AT4G08593, TBL32, AT5G39580, BON1, AT1G05085, AT1G71250, AT5G23340,
PTR5, AT5G34828, AT1G19200, AT5G37840, AT1G55170, PAL1, AT4G32190, FUT13, AT4G02310, AFB2, AT1G12460, AT2G01023, AT4G31875, AT3G47210, AT3G22550, VAG2, AT1G18382, CLE40, LpxA, WRKY39, AT5G60400, AT5G63040, AT5G05435, AT1G01540, AT5G44080,
G-TMT, GNL1, PUP3, AT4G16430, AT1G14430, AT4G01310, AT5G16640, AT1G75640, OTP43, AT5G56040, AT1G12320, AT5MAT, AT1G69100, AT2G24560, EDA24, FLS4, SUVH3, HBT, AT5G56075, AT3G10930, NHL12, RLP4, AT3G07260, AT1G04390, CSLD4,
AT4G36700, GATL3, AT5G60930, AT2G14247, AT5G41420, GBF1, BBX29, AT3G28490, HFR1, AT3G04721, GAI, AT5G10150, AT3G05730, CPN60A, AT2G24545, CBF2, AT1G78820, RVE1, WNK2, AT3G17620, HB-8, AT3G05910, ATG8E, AT3G15250, AT2G32820,
AT1G49180, EDE1, AT5G62140, AT2G03290, AT4G17740, AT2G44798, AT5G55855, AT4G11990, CIP4, AT1G31335, ARR4, OFP3, AT5G50361, AT4G32080, AUG7, SE, AT4G33740, BGLU12, AT5G03180, AT1G69680, AT1G76720, AT2G43440, MYBL2, AT3G57880, RAC2,
PDF2.1, LCR19, CLASP, NHO1, AT2G26800, AT5G55520, LOJ, SNC1, AT5G58100, OFP18, AT3G58193, AT2G44730, AT2G34840, AT1G63590, UGT76E12, AT1G32030, LEC1, AT1G23650, AT1G20220, AT4G35725, AT1G12660, MAC3B, CRK, ZIP10, AT1G15010,
AT1G13650, AT4G01000, AT3G13990, AT1G73750, TRM82, PDE338, CRK3, AT4G15460, AT5G09655, AT3G48185, AT1G17610, CDC6, AT1G13720, AT5G63063, BGLU40, AT1G52810, AT5G42670, AT4G05460, AT1G49010, AT5G03580, AT2G19890, AT1G80440, AT5G59940, AT1G26610, TRM10,
AT4G31115, AT4G24974, AT5G54540, ZFP4, AT5G55600, AT1G17345, AT3G01326, AT2G22280, HSF1, AT4G28770, AT3G55240, AT1G19230, SEC1B, PHYA, AT1G13530, AT4G29550, LOG7, HAB2, AT1G16260, AT3G26855, Tic22-IV, AT5G49700, AT3G30390, AT1G20967, SAUR15,
CXIP2, CcdA, AT5G35460, RBCS2B, AT5G08440, AT4G32342, IGPD, XID, AT5G51030, EMB1923, AT1G65230, AT4G02630, AT5G36930, AT3G20380, PLR1, AAP8, CML30, AT3G50845, AT4G37710, AT2G31090, GA20OX5, AT1G71850, AT5G43830, FBA4, AT2G38820,
AT5G23250, AT5G47900, AT2G06090, AT3G45740, AT2G33490, AT5G57640, FUT11, MAPKKK6, AT5G41660, AT1G27020, AT1G05060, AT3G02490, VGT1, PRK, TAPX, AT2G02835, CPR1, BGAL10, HMGS, AT2G19350, AT1G65210, AT5G28050, AT5G56560, WRKY46, IMP4,
CYP79A4P, AT1G23270, SYP21, LCR6, AT5G19090, GH9B6, TBL20, PYL7, AT1G21830, AT5G47690, AT4G11910, AT5G10420, CXE13, AT3G12950, AT1G12440, APG7, AT1G48325, AT3G50720, RRA3, AT4G02410, AT1G57550, AT1G21370, AT5G31412, AT2G35170, PRSL1,
ATHM2, AT2G16210, AT5G44680, AT4G34910, LCR56, SCRL20, AT3G45990, CKB2, AT4G27680, MES9, AT5G10460, INT1, AT4G22750, DET1, AT3G43740, AT2G15340, PGA4, AT4G37190, AT5G27967, AT1G02210, AT1G66000, AT1G05780, ZFP1, AT1G53420, NFXL2,
AT2G44030, MLP31, NAC063, AT5G51970, AT5G23405, CZF1, AT1G23050, ULT1, AT3G30770, RSH2, AT5G41170, AT5G57885, WRKY61, AT1G30280, AT1G65820, PATL1, AT4G13495, AT3G42800, QQS, AT1G09460, CRY2, AT2G34140, LCR22, AT1G20691, MT1A,
TMN7, PRR9, LCR73, BBX19, AT5G18260, MIR865, AT1G15890, AT4G38840, AT3G03670, AT5G44260, AT4G36245, AT3G21490, AT3G15630, TBL7, AT4G08640, AT2G15950, AT3G56610, AT2G25400, AT5G09850, LHCA4, AT2G37950, AT3G28550, MEE66, AT5G06560, AT3G21650,
AT1G61065, AT4G38900, SDE3, ABCG8, AT2G27260, LHCB4.3, AT5G66530, AT3G23090, TPS8, AT3G10190, AT3G13437, ELO1, AT4G17700, AT5G22670, HSP17.6II, CHUP1, SSP, AT4G09647, AT3G56030, AT1G06148, SNOR105, AT4G01460, GRF7, WIH1, AT5G03775,
AT4G21140, AT1G03320, AT5G12060, AT5G66710, AT5G18610, AT3G62580, AT3G27140, J3, AT5G27300, RALFL32, PMEAMT, LSU3, AT3G62540, AT5G57330, AT2G42900, AT2G06002, LHCB2.2, RALFL11, AT3G22980, AT5G02090, NIC1, PTAC16, AT2G32640, AT3G53320, RTL1,
NRT2.2, AT1G50659, AT5G65540, AT2G41840, AT5G55060, AT5G45640, AT1G19010, AT4G28740, AT2G21180, BGLU32, SECE1, AT5G55560, AT1G16560, AT2G29930, UMAMIT2, ARR11, AT4G11400, ABF2, AT3G56350, XK-2, PUM23, CP12-2, SCPL27, AT1G34500, RLP35,
AT4G00600, AT5G17500, AT3G02750, STP6, AT5G48590, ZFP8, ATI2, SERAT2;1, AT3G24060, SEOa, AT5G19060, AT3G28600, AT1G65295, AT1G77530, AT5G24735, AT3G45242, AT1G21780, AT1G52950, AT1G13810, RALFL22, AT4G05070, AT2G37480, ABP1, AT1G65490, AT4G34770,
AT1G34380, SKIP3, AT1G18060, AT4G31040, EXO70D2, AT5G56700, CCC1, AT1G11700, AT3G28900, AT4G16220, UBQ10, NAC011, AT4G14403, MIR861, PIP2B, TO1, CYP72A8, AT3G15518, BBX14, JAL34, AT3G28958, CYCD3;2, FDM5, AT1G76980, TAF12,
AT5G14370, MYB43, ATG12A, CYCA3;4, TLP18.3, AT1G03760, AT5G52970, AT1G11630, PDIL1-5, AT3G22570, CGA1, PSAN, AT2G32550, AT4G29930, AT3G23080, AT5G13225, SUS1, AT5G38195, CRR1, AXR4, AT2G27430, AT1G36970, KAPP, HB21, AT3G24250,
UBQ1, AT1G76170, AT3G52941, AT4G10470, NAM, AT1G59800, AT3G59940, AT3G24100, AT5G17540, MYB78, AT3G61950, AT4G35985, AT2G30460, AT1G32975, AT5G28288, AT5G54585, COG0212, AT2G26100, AT1G48170, AT1G33700, AT4G15240, AT1G24140, AT5G37730, RTV1, AT5G40460,
AT4G29415, HAT22, AN, scpl21, RAP2.2, AZG1, AT3G06070, AT4G30500, AT1G70630, EMB1865, CYP77A5P, CPFTSY, BETAG4, NAS3, AT1G30925, IQD3, GATA7, AT3G53080, AT3G28480, AT3G11460, AT2G40240, EMB3120, AT3G27540, AT5G13230, AT1G22700,
AT5G22080, AAE1, AT3G60972, EMB3011, AT2G42190, AT4G40080, EXLB1, AT4G27340, AT3G45252, AT1G44094, AT3G58390, MSR2, AT5G54220, AT2G19420, BASS2, AT1G74070, AT1G28815, AT1G52720, AT1G07210, AT2G24834, AT1G70420, RMV1, AT5G15805, AT2G27740, XTH29,
OCT2, AT1G15030, HIS4, AT2G18210, CYCJ18, AT5G57120, AT1G06020, DECOY, AT5G64460, AT3G24790, AT1G37010, AT5G35910, AT2G12875, Cpn60beta2, PnsB3, AT5G27310, AT4G03728, CIPK13, AT4G21970, AT2G15128, AT1G54670, NRPA2, AT3G10820, AT4G22350, AT3G02500,
AT5G13917, GTG1, AT3G24690, AT4G32870, MIR167d, AT2G39795, AT3G14910, AT2G46787, APT1, CKL13, AT1G51650, AT1G64510, PGIP2, AT4G15660, AT3G30769, PDH-E1 ALPHA, DLAH, AT1G70180, AT5G54150, AT1G62030, AT4G36370, RIN3, AT3G05100, AT5G15780, AT1G74490,
NIC2, WRKY6, ANN5, AT3G28500, LAC3, AT4G17390, MSRB8, AT5G38290, AT1G21835, AT3G01800, PUM15, DCL4, RALFL15, UCC1, AT1G51130, AT2G25730, ADK1, AT4G35785, AT1G20240, AT5G01140, PUP6, AT5G16567, OVA6, AT5G46020, AT3G21380,
MAPKKK16, AT4G20450, BBC1, AT2G14290, AT1G25460, CUC1, TDT, AT4G39600, AT1G02610, AT2G22110, PYD1, NIP2, AT1G12190, AT4G23460, G18F, GH9B17, AT4G22520, AT4G08395, AT4G09560, FK, RR14, GRF6, MPK16, AT3G53965, HSC70-1,
AT4G32378, AT5G16960, AT3G13140, AT1G60410, AT3G52285, AT5G09300, ELP2, AT4G35410, AT4G15020, IQD27, AT4G01130, AT1G64870, CSLB03, bZIP1, ATB' GAMMA, AT1G77890, GATA14, AT1G10720, NAC1, AT1G06700, AT4G31075, AT1G76290, AT3G22968, CDG1, WNK9,
AT5G18600, AT4G25410, AT2G47340, AT5G02940, AT1G06450, FED A, AT3G20760, AT2G19340, AT5G28642, AT4G04404, AT1G02770, MPK20, TRA2, PUP14, AT3G16560, AT4G37860, ABCG17, AT5G29560, AT1G49450, SCL21, AT2G48100, AT2G40200, AT5G55565, PSF1, AT1G50040,
AT2G41130, AT1G64100, AT2G11778, IQD12, AT1G23170, PXN, AGL86, AT5G42840, AT5G10920, AT1G53290, LpxB, RABG3A, AT4G28181, AT1G28100, UGT74E2, AT1G65270, AT5G67620, AT1G18990, AT3G12345, AT2G13290, BGLU41, LTO1, AT3G04600, PIN6, LCR24,
PIL6, AT5G22920, AT1G75460, mtLPD1, AT5G08580, AT2G05540, AT3G45470, AT3G25600, AT4G03811, AT1G31660, AT5G28491, AT1G65200, AT2G32650, SEP2, MSL9, AT3G23770, AT1G03920, AT3G52742, CIPK23, AT5G23989, MEE47, AT4G28397, AT5G14330, AT2G43930, EMB2024,
AT4G08270, AT5G20580, HRS1, AT3G42780, OLEO2, UGT73D1, AT3G53550, AT4G04315, AT5G10695, AT3G16350, AT3G01329, ACX1, AT1G10340, AT5G57400, ATMAK3, PSBR, AT1G17300, AT4G26820, AT4G34330, UVH3, RBOHD, XBAT35, AT2G36220, FUG1, AT1G12800,
AT2G25500, CLPP3, AT2G11891, AT4G16045, AT3G61763, AT5G49448, AT3G31430, AT1G14210, THM1, AT2G03750, AT1G27008, AT4G16840, AT2G16020, CAB2, AT5G25310, RHB1A, GF14 PHI, AT3G25750, AT5G49530, AT4G02482, CBP20, XTH4, AT5G46600, DML2, AT2G47550,
AT3G62000, B73, AT2G47440, AT3G07540, CLC-E, CYP706A7, AT-HSFB2B, MIR845a, DET3, MBR1, ABAP1, AGL95, AT1G24300, AT2G19180, AT1G77885, AT2G47670, AT3G14670, AT1G19720, GID1C, AT5G50940, AT5G41130, LCR31, AT2G32150, AT5G43403, GAPA-2,
AT3G07030, AT1G47670, AT1G23250, AT4G30490, HSP1, ACT12, AT2G24470, AT5G62627, TRB2, AT5G62830, HSFA6A, AT1G18720, AT5G12910, BI1, AT1G64500, AT1G50930, VIIIB, PSBW, AT5G08240, AT4G33280, AT5G42530, AT1G64628, DGK5, FBW2, AT2G07020,
AT3G13277, PMT1, AT2G02840, AT3G24420, AT3G14190, WIH2, AT3G05165, AT3G04184, AT4G28230, AT2G16050, AT4G38860, AT5G60760, BAM4, AT2G33620, RBP47B, ABH1, FMO GS-OX1, AT1G06630, AT3G51710, AT5G48760, AT2G44820, CSY5, TRXF2, AT4G13370, SCRL10,
HCS1, BIP2, LTP5, cwINV4, RR17, EXPB3, AT5G53570, AT2G23890, AT1G63550, AT2G44920, AT5G16235, AT1G55175, MGT5, AT4G16500, AT4G27890, AT1G50660, AT2G28220, AT3G11690, AT3G05746, AT4G24810, PLPB, AT3G43240, AT2G37362, AT3G48210, AT2G24480,
AT59, AGL31, XND1, AT4G31250, LHT2, AT1G15290, ENODL20, AT3G57760, AT3G12350, TPS2, AT1G03220, EMB93, AT2G32880, AT2G32020, AT3G44330, FLA6, AT4G19095, AT2G05720, U4.2, AT2G35260, AT1G48990, AT1G80950, AT2G35070, LCR60, AT5G65880,
AT1G06050, AT1G77932, PAL4, AAE7, AT1G20250, FBA1, AT5G14980, RAD23D, AT2G24870, AT4G39753, AT1G20810, AT5G38212, DVL21, AT1G12530, AT3G43950, AT5G27850, AT5G61540, LGT8, AT5G56850, AT2G18490, AT1G34047, AT5G46490, MS2, GH3.9, AT3G45730,
AT5G25410, AT5G61620, ARL, AT1G31870, AT1G26450, AT1G17540, AT4G28180, CIPK21, TBL4, AT5G18650, AT2G35090, AT2G04900, AT1G07310, AT3G44810, AT4G18970, AT3G44230, TOM7-2, AT4G36230, AT3G48710, AT1G32375, AT5G21940, AT5G13200, BBX27, GLT1, AT5G24340

Family: MYBrelated
Product: myb-like transcription factor family protein
GEO sample: GSM1925519
